Disease: acute kidney tubular necrosis
Species: Saccharomyces cerevisiae S288C
Database: Alliance of Genome Resources disease annotations
Description: An acute kidney failure that is characterized by necrosis of epithelial tubule cells.
Identifier: DOID:12556
Synonyms: acute renal failure with lesion of tubular necrosis; acute renal failure with tubular necrosis; acute tubular necrosis; acute tubule necrosis; ATN - acute tubular necrosis; Lower Nephron Nephroses
Parent terms: is a acute kidney failure
Evidence codes: IEA electronic annotation

Associated genes (2):
- ADK2 (adenylate kinase ADK2): marker via orthology, IEA based on Ak4 (Rno)
- GLR1 (glutathione-disulfide reductase GLR1): marker via orthology, IEA based on Gsr (Rno)
